Set: CAL78 (part 1 of 2)
Species: Homo sapiens
Database: Harmonizome dataset CCLE Cell Line Gene CNV Profiles
Set type: cell line
Association: gene-cell line associations by copy number variation of gene across cell lines
Measurement: copy number variation by microarray

High copy number (1782):
OR8J3, TRIM51, MIR4266, MIR4265, OR5J2, OR5W2, OR4A16, OR4A15, OR5D18, OR5D13, OR5D14, OR5D16, OR8H3, OR5L1, OR5L2, LINC01148, OR5I1, OR5AS1, OR8K5, CCDC138, OR4C15, OR4C16, OR5F1, EDAR, SH3RF3-AS1,
OR7E5P, RANBP2, OR10AG1, VAPA, ACTR3BP2, FLRT2, FANCF, SLC17A6, ANO5, MIR4486, NAV2-AS4, NAV2-AS5, OR56A1, BCKDHB, OR52D1, OR51I2, SH3RF3, OR56B4, CCDC179, SVIP, GAS2, AGMO, ACYP2, OR56B1, OR52N4,
TRIM5, TRIM34, TRIM22, PTGER4P2-CDK2AP2P2, FRG1, FRG2, JAZF1-AS1, CREB5, OSBPL3, ZFP42, LOC339975, GSDME, CYCS, NPVF, NPY, SPMIP4, PALS2, CLK2P1, FAM221A, CCDC126, RPS2P32, TRA2A, GPNMB, MALSU1, NUP42,
IGF2BP3, LOC100506178, SNORD93, TOMM7, IL6, HYCC1, HSP90AA4P, UBQLN3, UBQLNL, OR52H1, OR52B6, TRIML2, OR56A4, OR52L1, TRIML1, C11orf58, NCR3LG1, OR7E14P, PIK3C2A, RPS13, KCNJ11, ABCC8, PLEKHA7, ITGB8, RPL23P8,
CDCA7L, SP4, FAM27B, SP8, ADGRE3, OR8H2, OR8I2, TRIM48, TRIM51HP, GALNT13, MRGPRX2, SLC10A4, CSRP3, ZDHHC13, E2F8, DIPK2B, ZAR1, CACNA1C, CNTNAP4, MIR4694, LOC100126784, DBX1, HTATIP2, PARP8, OR4C46,
OR4A5, PRMT3, MAGEA1, ZNF275, PNMA3, HDAC9, SLC6A5, OR51B5, PTPN5, KCNC1, SERGEF, MYOD1, USH1C, FAF1, SPTY2D1, MRGPRX3, SAA3P, TSG101, MISFA, LDHAL6A, TMEM86A, UEVLD, GTF2H1, SAA1, LDHC,
MRGPRX4, LOC494141, LDHA, SAA2-SAA4, SAA4, SAA2, HPS5, MIR148A, HOXA2, HOXA1, HOTAIRM1, KIAA0087, LINC02860, SKAP2, LOC441204, SNX10, CBX3, NFE2L3, HNRNPA2B1, TAX1BP1, JAZF1, HOXA11, HOXA11-AS, HOXA10, HOXA7,
HOXA6, HOXA5, HOXA4, HOXA3, HOXA9, HOXA10-HOXA9, HOXA-AS3, MIR196B, HOXA10-AS, HOXA13, HOTTIP, RGPD4-DT, KLHL7-DT, OR52E8, ABCB5, TMEM196, MACC1-AS1, OR56A3, OR56A5, MACC1, NUCB2, RAPGEF5, EVX1, HIBADH, TRIM6,
TRIM6-TRIM34, OR52E4, OR52E6, OR52N2, UGT8, MIR577, NDST4, TPH1, POLR1F, MIR3146, SAAL1, IGSF22, CALCB, INSC, KLHL7, SLC38A4, PCDHA10, EYS, DNAH11, PCDHA8, PCDHA9, PCDHA2, PCDHA3, PCDHA1, PCDHA6,
PCDHA7, PCDHA4, PCDHA5, ANKRD20A1, PSG9, PNMA5, COPB1, PSMA1, LARGE-AS1, MIR3680-1, MIR3680-2, MIR4764, OCIAD2, OCIAD1, STK31, FLNA, UCP3, CALCA, CYP2R1, PDE3B, CRPPA-AS1, STEAP1B, PTH, SOX6, TSPAN13,
AGR2, KDM6A, MIR221, MIR222, ZNF185, PIK3CA, BZW2, MEOX2, PSG4, BMAL1, BTBD10, ATP13A4, MAGEA5P, MIR105-2, MIR105-1, MIR767, MAGEA12, MAGEA3, MAGEA6, CSAG1, GABRQ, RRAS2, LOC284344, NELL1, CWH43,
LOC642236, DNASE2, PPME1, RAB36, ALKAL1, C2CD3, FBXW11, SPON1, SOSTDC1, ANKMY2, CHCHD10, C22orf15, VPREB3, ZNF70, MMP11, SLC2A11, DERL3, SMARCB1, ZNF490, ARSJ, BGN, PSG5, RNU6-16P, AGR3, ECRG4,
UXS1, RTBDN, MAST1, NCK2, VMA21, GPR50, PRRG3, FATE1, CNGA2, MIR452, GABRE, MAGEA4, MAGEA10, LOC100533997, CETN2, NSDHL, FAR1, RGPD3, ST6GAL2, LRRC30, LUZP2, EMB, LAMA1, LINC00668, PAPSS1,
OPRK1, NPBWR1, GADD45GIP1, RAD23A, KLF1, SYCE2, GCDH, FARSA, DAND5, CALR, PGM2L1, ATP10D, CHST10, NMS, LONRF2, GAB1, MIR4317, AHR, LINC01387, ARHGAP28, CREG2, RFX8, LRRC72, RGL4, ETV1,
CES5AP1, ZDHHC8BP, IGLL1, GUSBP11, ZNF791, SGMS2, SEC24B-AS1, CFI, GALNTL6, PLA2G12A, CASP6, GAR1, RRH, LRIT3, ZFP92, MCUB, MIR1243, DUSP9, CCNQ, ATP2B3, CDIN1, NEUROG2, MIR302D, MIR302A, MIR302B,
MIR302C, MIR367, ZGRF1, LARP7, LOC285000, IKBKG, G6PD, FAM3A, SSR4, IDH3G, PNCK, PLXNB3, PDZD4, SLC6A8, SRPK3, ABCD1, BCAP31, L1CAM, GET3, TRIR, TNPO2, DHPS, MAN2B1, WDR83, WDR83OS,
FBXW9, SNORD41, APCDD1, NAPG, POU3F3, PASD1, GABRA3, LINC01114, LINC01102, LOC100287010, PLGLA, FRYL, PITX2, ENPEP, EGF, ELOVL6, P4HA3, PDCL3, CYP2U1, LEF1-AS1, HADH, SNORD89, CNOT11, RNF149, MIR5696,
IL1R1, IL1R2, IL36R, CRPPA, ZNF564, MPPE1, CHMP1B, IMPA2, SEC24B, HAUS7, EMD, TREX2, GNAL, TTC28, LINC01281, TIFA, AP1AR, ALPK1, PIN1P1, DUSP21, DYNLT3, XK, CYBB, FAM47C, MRPS9,
TSLIG2, LEF1, TXNDC2, RAB31, RASSF10, LINC00958, PPP4R1, DMRTB1, MAGOH, CZIB, CPT2, DNASE1L1, SLC10A3, SNORA70, RPL10, TAFAZZIN, SLC25A3P1, TWSG1, RALBP1, AVPR2, NAA10, RENBP, HOOK2, BEST2, TEX28,
OPN1MW, OPN1LW, OPN1MW2, RNASEH2A, PRDX2, TKTL1, JUNB, CNGA1, NIPAL1, SLC35D1, TXK, PIEZO2, SERBP1, IL12RB2, IL23R, C1orf141, PANTR1, CASC15, ZNF709, ZNF799, SLAIN2, RB1CC1, TNNT3, LINC00460, NDUFV2,
INSL5, DYNLT5, DNAI4, MIER1, ANKRD12, ETNPPL, OSTC, RPL34, RPL31, COL25A1, ALG6, DLEU2L, ITGB3BP, FOXD3, PGM1, LINC00466, C2orf92, ZAP70, ADGRL4, ACTR1B, FAM241A, MIR3117, RPE65, DEPDC1, RAB12,
MTCL1, FBXW4P1, L3MBTL4, NFIX, OTC, CAMK2D, MICAL2, UNC50, COA5, MGAT4A, CNGA3, INPP4A, ANKRD13C-DT, LOC100507564, MAP4K4, TMEM131, LRRC40, MID1IP1, LRRC7, COX5B, KCNQ1DN, KCNQ1OT1, NDC1, ZNF44, ZNF563,
ZNF442, AQP7P3, GDI1, UBL4A, FAM50A, LAGE3, PLXNA3, ATP6AP1, ZNF443, TMEM187, MIR3202-2, MIR3202-1, HCFC1, ARHGAP4, MIR718, IRAK1, MECP2, SRPX, NFXL1, CORIN, TXNDC9, FHL2, PDE4D, ANK2, KCNQ1,
LOC642929, PARVA, MRPL23, FAHD2B, H19, MIR675, MRPL23-AS1, CTSD, IFITM10, TMEM182, SLC67A2, SYT8, TNNI2, AFF3, MAPK10, ANKRD13C, RUNX3, GNAZ, RSPH14, CD81, TSSC4, TRPM5, DGKB, RPL34-DT, SLC9A2,
FLJ38576, DIO1, IFT25, YIPF1, TEAD1, IL33R, PGM5P2, GPR34, GPR82, NYX, RIC8A, MIR1262, DIRAS3, MIR4794, WLS, NLRP6, DNAJC6, PGGHG, IFITM5, IFITM2, IFITM3, IFITM1, NAV2, RPGR, SGIP1,
SIGIRR, PKP3, C2orf15, LIPT1, MITD1, MRPL30, TSGA10, ANO9, SLC9A1, LRP8, CRACDL, VWA3B, CTH, RPA2, PPP1R2C, MIR4422, CDKN1C, FUNDC1, MUC15, SLC5A12, SRSF11, GPR45, TGFBRAP1, MTNR1A, H2AP,
TACR3, IL18RAP, MIR4772, SLC9A4, GLIS1, ST18, AK4, SIRT3, F11, PLPP3, PRKAA2, HTR1D, ID3, E2F2, CLIC4, LOC100192426, ANGPTL3, FAM99A, MIR4298, LSP1, KLKB1, CYP4V2, TSPAN32, ASCL2, C11orf21,
HNRNPR, RPL11, ELOA, ELOA-AS1, GALE, LYPLA2, HMGCL, PITHD1, FUCA1, MDS2, MIR378F, CNR2, MAOB, NDP, DRICH1, MIR5095, DUSP8, KRTAP5-AS1, KRTAP5-4, KRTAP5-1, KRTAP5-2, TTC4, C8B, MIR3671, MIR101-1,
ATG4C, RAVER2, EFCAB7, PIGV, ZDHHC18, SFN, TBC1D8, IL18R1, ARID1A, PHLDA2, NAP1L4, CARS1, SNORA54, PDE4B, SLC67A1-AS, SLC67A1, NPAS2, MRGPRG, MRGPRE, MRGPRG-AS1, SCT, DRD4, CDHR5, USP9X, LOC100132831,
DDX3X, GADD45A, GNG12, OSBPL5, BBOX1, FIBIN, CACHD1, GNG12-AS1, PSMD13, B4GALNT4, OR52E2, OR52A1, OR52A5, PTDSS2, GPATCH3, GPN2, FAM76A, IFI6, OR52I2, OR52I1, PPP1R8, SCARNA1, STX12, TRIM68, LINC00273,
F11-AS1, OR51G2, OR51G1, OR51T1, OR52K1, OR52K2, PTAFR, RNU11, OR51F2, OR52R1, OR51F1, OR51S1, GMEB1, LOC100507634, MAOA, CYB5R5, MRPL37, CDCP2, USP24, MIR4781, TMEM59, LANCL3, ANO3, LDLRAD1, OR51A7,
TMPRSS11E, EIF5B, TCEA3, ASAP3, ZNF436-AS1, ZNF436, OR51B6, OR51B2, OR51M1, LYG1, OR51B4, LYG2, RNH1, OR51Q1, LEPROT, NIPAL3, RCAN3AS, TACSTD2, RCAN3, HBD, IL22RA1, HBBP1, MIR210, MIR210HG, HRAS,
RASSF7, LRRC56, LMNTD2, IFNLR1, HBE1, STPG1, OMA1, GRHL3, OR51V1, HBB, LOC284632, IRF7, OR51I1, FAM99B, FYB2, KRTAP5-6, REV1, MIR4684, EPHA8, C1QB, C1QC, C1QA, MIR4253, TEX46, MIR3115,
EPHB2, KDM1A, LUZP1, DOCK7, USP1, L1TD1, KANK4, ROR1, KRTAP5-3, ALPL, PEF1, COL16A1, MROH7, MROH7-TTC4, C8A, BRSK2, SRRM1, TCEANC2, BSND, TMEM61, MIR4426, PCSK9, OR7E12P, ZNF195, MMP26,
OR51L1, PARS2, TOLLIP-DT, OR52J3, MUC2, DEAF1, MUC5B, TOLLIP, CEND1, PIDD1, SLC25A22, CD151, RPLP2, POLR2L, CRACR2B, SNORA52, PNPLA2, TSPAN4, CASK, MUC6, TMEM80, EPS8L2, LOC171391, CHID1, GATD1,
AP2A2, OR52M1, SNORD99, SNORA61, SNHG12, SNORA16A, SNORA44, RAB42, NR0B2, TAF12, SMPDL3B, CNTNAP3, FGR, XKR8, THEMIS2, NUDC, KDF1, DNAJC8, MED18, YTHDF2, PHACTR4, ART5, BCOR, MPC1L, MED14,
ATP6AP2, CXorf38, TM2D1, SSBP3, KRTAP5-5, NFIA, HSD52, LOC143666, PHRF1, MYSM1, JUN, JUN-DT, HBG2, SRSF10, PNRC2, TALDO1, WNT4, RAP1GAP, TRIM21, ZBTB40, CHRNA10, ART1, LINC01226, SDC3, USP48,
SERINC2, LOC100506801, TINAGL1, HCRTR1, MIR4254, MIR1976, ECE1, RPS6KA1, TTC22, TRNAU1AP, HMGN2, SNHG3, RCC1, TMEM200B, SRSF4, EPB41, DAB1, TRNP1, TENT5B, MYOM3, ATP5IF1, SESN2, MIR890, MIR891A, MIR891B,
MIR888, MIR892A, MIR892B, OR51E2, SLITRK2, PRRG1, FAM151A, OR51D1, PXDNL, OR51E1, PRDM5, AHDC1, C11orf40, OPRD1, FAM229A, MARCKSL1, TSSK3, BSDC1, EFHC2, SNORD103C, SNORD103B, SNORD103A, LCK, NKAIN1, SNRNP40,
MIR548F5, HBG1, NCMAP, ACOT11, ZCCHC17, SEMA6D, EYA3, NUP98, MIR548AC, MIR4711, CYP2J2, HOOK1, KPNA6, FAM43B, CAMK2N1, MUL1, C1orf87, LINC01141, FABP3, HP1BP3, SH2D5, KIF17, PINK1, DDOST, ADGRB2,
PLA2G2F, UBE2U, JADE1, RHOG, PGAP2, WDTC1, RPL21P28, COA4, MRPL48, PAAF1, ZBTB8B, EIF4G3, PLEKHB1, CSMD2-AS1, HMGB4, PTPRM, HDAC1, PRB2, PTPRU, MIR4687, DHDDS, LIN28A, SPANXN1, PLA2G2D, LDLRAD2,
TRPC2, PLA2G2E, OTUD3, PLA2G2A, PLA2G5, DCDC2B, CCDC28B, EIF3I, IQCC, FAM167B, TMEM234, MTMR9LP, TXLNA, TSSC2, MIR4686, PADI4, PADI6, RCC2, DHCR24, STARD7-AS1, TH, IGF2, INS-IGF2, MIR483, INS,
IGF2-AS, OR52B4, PDIK1L, MECR, LOC646471, MTFR1L, SELENON, PAQR7, AUNIP, SLC30A2, TRIM63, LDLRAP1, EXTL1, TMEM39B, MAN1C1, MIR3917, STMN1, PUM1, PAFAH2, ADM, VWA5B1, PABPC4L, KHDRBS1, DNAJB13, PLA2G2C,
UBXN10, GPC5, HSPG2, LOC644961, NBPF3, NDNF, FAM110D, ZNF593, CNKSR1, CATSPER4, SH3BGRL3, CEP85, LYVE1, MAD2L1, MTRNR2L8, MIR4485, RNF141, RELT, OR52N1, P2RY6, P2RY2, AKR7A2, RAB6A, FNDC5, S100PBP,
CD52, MIF, MIF-AS1, UBXN11, CRYBG2, GPAT2, RNF186, ZNF683, TSLIG1, KLHDC7A, AMPD3, PADI1, IGSF21, ACTL8, HTR6, NBL1, ASTL, DUSP2, ADRA2B, TMCO4, MYOZ2, NHSL3, YARS1, SYNC, CNGA4,
C11orf42, FHIP1B, OR52B2, OR52W1, RBBP4, CIAO1, TMEM127, STARD7, CDA, MACO1, SDHB, OR4C11, MIR3605, UCP2, SLC66A1, SPOCD1, PADI2, MICOS10, MICOS10-NBL1, CADM2, ZBTB8A, TRAM1L1, SFPQ, JAK1, TNIP3,
FCN3, SYTL1, CD164L2, MAP3K6, TMEM222, EMC1, AKR7A3, MRTO4, LOC100506730, GPR3, ST8SIA1, UBR4, STIM1, IRAG1-AS1, C1orf216, CLSPN, TEKT4, LOC442028, MAL, NCDN, MRPS5, RRM1, KIAA0319L, FAM168A, HPCA,
TMEM54, TRIM62, AK2, AZIN2, FAHD2CP, MIR4695, ALDH4A1, TAS1R2, SYF2, ARHGEF10L, CTR9, SNORD97, EIF4G2, ARLN, USP53, PTP4A2, FABP2, SNRNP200, LOC1720, LOC100506082, ZNF362, IRAG1, KDM3A, LRRC4C, MIR3127,
CNNM4, ANKRD39, ANKRD23, CNNM3, SEMA4C, PHC2, ZSCAN20, LINC01061, CHMP3, AKR7L, CSMD2, ARHGEF17, ZNF514, ZNF2, PROM2, NAF1, PAX7, FAM95A, ANKRD20A8P, TFAP2E, PSMB2, AGO4, RNF19B, ZMYM4, LOC90784,
FAM178B, FOXI3, ZBED5, MRGPRX1, ZBED5-AS1, MIR4779, MRPL35, CSNK2A3, LEPR, SNORD94, ITPRIPL1, NCAPH, YARS2, FGD4, LRRTM1, METTL14, FAHD2A, KCNIP3, GLIDR, LMAN2L, FER1L5, GJB5, GJB4, THNSL2, CAPZB,
RNF103, CD8A, CD8B, PTCD3, AGO1, ETNK1, C2CD5, MIR4264, UFSP2, LRP2BP, ANKRD37, PDLIM3, CFAP96, CCDC110, PDE5A, ARID5A, KANSL3, TSPAN7, GJB3, GJA4, IMMT, SYNPO2, LOC645513, PADI3, SEC24D,
SGCB, LRRC66, TRIM43B, NEURL3, DNM1L, CEP170P1, PKP2, H3-5, REG1CP, REG3A, RHCE, TRABD2A, FUNDC2P2, SUCLG1, DNAH6, SNORA23, TMEM9B, NRIP3, TEKT2, COL8A2, ADPRS, SMYD1, FABP1, MIR4780, KRCC1,
MIR1973, MIR4449, SNORA26, DANCR, FCHSD2, ERVMER34-1, LINC01618, RASL11B, ZMYM1, SCLT1, TMEM35B, LOC653160, SNHG8, SNORA24, ANKRD30BP2, ST3GAL5, IPO7, TGOLN2, IFFO2, NDST3, AGO3, TSHB, TSPAN2, REEP1, SCUBE2,
KRT8P41, MIR5691, LGALS4, SPATA18, DCUN1D4, EIF3K, RESF1, MAP4K1, TMSB10, MIR4299, MAP7D1, TRAPPC3, ZNF143, LOC644656, MRPS12, SARS2, FBXO17, TRIM43, DENND5A, ETFBKMT, AMN1, LHFPL3, CIMAP2, TLR3, UNC13C,
ZMYM6, OR4C6, PRSS12, RIC3, DMRTA2, LMO1, ATP13A2, ALG10, HNRNPL, RINL, NFKBIB, CCER2, SIRT2, BICD1, POLR1A, SORBS2, USP46, LINC00941, ANAPC1P1, REST, PROX2, RPS6KL1, DLST, CAPN12, TUB,
ECH1, LGALS7B, EIF3F, NLRP10, LGALS7, OR10A6, OR10A3, OR5P3, RSRP1, RYR1, TMEM50A, PPAT, GIMD1, AIMP1, PAICS, ARL9, SRP72, NGF, WEE1, TMEM41B, DENND5B-AS1, KCMF1, FCF1, AREL1, OR5E1P,
IPO8, CAPRIN2, GALNT18, LOC284950, ATOH8, AASDH, ELMOD3, CAPG, RETSAT, GSTCD, CXXC4, ARHGEF38, CFH, TCF7L1, MLIP-IT1, DLGAP3, SMIM12, CFAP97, SLC25A4, LOC283299, SNX25, SH2D6, ARHGEF38-IT1, SYT10, FAM133DP,
SIKE1, NOA1, SPINK2, SAMD1, PRKACA, LOC113230, RLN3, IGFBP7, YLPM1, POLR2B, VAMP8, TET2, ACTN4, PPA2, PGF, ANKRD36B, ZC2HC1C, EIF2B2, MLH3, TRABD2B, GNLY, SPMAP2L, RBMXL2, ZNF214, NLRP14,
TBCK, SFTPB, NHLH2, CASQ2, VANGL1, TIMM10B, ARFIP2, OR6A2, OR2AG1, OR10A2, OR10A4, OR2D2, OR2AG2, RRP8, DNHD1, ILK, TAF10, DKK2, DCHS1, TPP1, GVINP1, OR10A5, CYP4A11, FAM74A3, SPATA31A3,
SYCP1, CSF3R, ATOSA, OR2D3, MRPL17, INTS12, VAMP5, TMEM150A, C2orf68, RNF181, USP39, OR4S2, LARGE1, NPNT, CYP4X1, NDUFB7, MIR639, DNAJB1, TECR, NRAS, CSDE1, HPX, PALM3, ASF1B, IL27RA,
GSTZ1, NOXRED1, MAT2A, LOC100630918, GGCX, TMED8, ERCC4, ACYP1, CCKBR, LOC642366, ZNF215, NSUN4, FAAH, IGFBP7-AS1, KLHL31, ERG28, ZDHHC22, CIPC, SBF2, SYT9, DDX11-AS1, DDX11, LINC00339, MIR514A1, CYP4Z2P,
CYP4B1, CTNNA2, EVA1B, MNMIP1, IRF2BPL, TGFB3, MIR920, TMEM69, MOB2, AMPD1, GPATCH2L, IFT43, WASF2, SMPD1, APBB1, BATF, CYP4A22, CLEC17A, VIPAS39, AHSA1, ISM2, ELAVL4, CYP4Z1, FOXE3, FOXD2-AS1
